1-phosphatidylinositol-4-phosphate 3-kinase activity
Drosophila melanogaster, Gene Ontology annotations

Catalysis of the reaction: a 1-phosphatidyl-1D-myo-inositol 4-phosphate + ATP = a 1-phosphatidyl-1D-myo-inositol 3,4-bisphosphate + ADP + H+.

Identifier: GO:0035005
Synonyms: phosphatidylinositol-4-phosphate 3-kinase activity
Parent terms: is a phosphatidylinositol kinase activity
Aspect: molecular function
Evidence codes: IBA biological aspect of ancestor; IDA direct assay; IEA electronic annotation

Genes annotated directly (2):
- Pi3K68D (Phosphatidylinositol 3-kinase 68D): enables, IDA PMID:8749393; IEA; IBA
- Pi3K92E (Phosphatidylinositol 3-kinase 92E): enables, IDA PMID:17041587; IDA PMID:8978685; IBA

Shown not to apply (1):
- Pi3K59F (Phosphatidylinositol 3-kinase 59F): enables, IDA PMID:9032475
